Organism: Danio rerio
Source: Alliance of Genome Resources disease annotations
Evidence codes: IEA electronic annotation; TAS traceable author statement

Associated genes (1):
- tfr2 (transferrin receptor 2): implicated, TAS (f6) PMID:29897731 | implicated via orthology, IEA based on TFR2 (Hsa), Tfr2 (Mmu), Tfr2 (Rno)

Disease: hemochromatosis type 3
A hemochromatosis that has material basis in homozygous or compound heterozygous mutation in the TFR2 gene on chromosome 7q22.
Identifier: DOID:0111030
Synonyms: Hemochromatosis due to defect in transferrin receptor 2; hereditary hemochromatosis type 3; HFE3; TFR2-RELATED CONDITION; TFR2-related hemochromatosis
Parent terms: is a hemochromatosis
